Organism: Homo sapiens
Source: Enrichr library GTEx Aging Signatures 2021
Set type: genes differentially expressed between older and younger samples
Resource: https://gtexportal.org/

Up-regulated or higher (250):
FAM106A, LOC101927189, CXCL13, RPS14P1, CCL19, FCRL5, LIMS1-AS1, CT70, MYEOV, PKN2-AS1, AMPD1, MYL7, P2RY10, SBK2, CRYGD, FOSB, CLEC4D, SLC2A3, SPSB4, LINC02367, SLAMF1, LINC01152, EGR1, AREG, IL27,
HBA1, OR52N4, RN7SL494P, TREM1, LINC00836, CA3, HLA-DQB1-AS1, HPCAL4, TBX15, RASGRF2-AS1, GTSF1L, ANKRD34C, MUC16, TMEM130, CHGB, AZU1, CCR4, LINC01303, CALB2, KCNQ2, PI3, THBS2, LEP, GABBR2, ELOVL3,
SMCO2, RBBP8P1, KARS1P2, SMCP, ADAMTS18, IGFL2, LINC01914, PXT1, SCN2A, CDHR4, MYF6, DSCAML1, RPL23AP18, GALNT13, PTGFR, ANKRD1, CD300E, INSRR, SAILR, ADAM12, NELL2, PROK2, UGT3A1, LINC00619, ACVR1C,
UICLM, DTHD1, CSF3, TRAT1, LOC102724428, LINC00629, TMEM239, CRB1, DAZL, NEFL, FBXO40, LOC100144595, COLEC10, EREG, EGR2, SLC12A1, TNR, CST7, SPX, COMP, EPHB1, HBD, UNC5B-AS1, HAPLN1, GATA6-AS1,
ADRB3, RNF122, LINC02921, GATA6, CCL11, C1QL1, XIRP1, ANKFN1, SH2D1A, HBA2, PTPRD-AS1, DCSTAMP, B3GNTL1P1, LINC01260, FBP2, GAD1, FAM133A, OR7E136P, TIGIT, IGF2-AS, SLC19A3, IL6, ATF3, ALX4, NRK,
TNFSF14, OR52B3P, GPR15, FABP4, EPHA8, ZIC4, NR4A3, LECT2, LCE6A, MKRN3, RPL21P45, IGF1, LIF, MS4A1, UBL4B, THBS1, LRRC3B, CNTFR-AS1, SMR3B, OSM, COL10A1, SSTR3, RPS15AP6, CHRM2, HSPA8P1,
LRRN3, MAG, ADGRE3, TRDN, SLC24A2, SERPINE1, GEM, PAGE2, MFAP4, ADAMTS4, SEC14L4, SULT1E1, H19, LIF-AS2, HDC, CCL20, EOMES, MSC, RGS8, LINGO1-AS1, MGC27382, FABP7, TBX5-AS1, CHI3L2, OTOF,
RNF112, ALX3, CT45A11P, FCAR, C11orf96, NOS2, LINC01565, GPR174, LOC100130587, SPHKAP, VCAM1, LOC100129844, C1QTNF7-AS1, PHB1P4, DUX4, FFAR1, BMP5, C10orf71, LINC01397, LCE1B, ANAPC1P1, LBP, HBB, ABI3BP, CIROP,
PITX3, SNCB, CA10, DEPP1, FOXG1, CTSW, EDIL3, SHISAL2B, ZNF80, GSTM1, TRAPPC3L, PYHIN1, TNIP3, LOC730338, CTLA4, GOT1L1, RASGRF1, ADGRG4, HAS1, CXCL8, LOC339685, S100A7, NKAIN4, LCE1C, TMEM196,
EPYC, LINC02881, FLJ40194, IFNG-AS1, SOX17, CNTFR, ADCYAP1, PKNOX2-DT, TAS2R43, IQCF1, VCAN, GDPD4, GPX5, SULT4A1, KIAA1549L, STC1, LIPN, PRPH, TNFAIP6, USP32P2, FGF7, IGDCC3, LINGO2, LOC100130331, LINC00525

Down-regulated or lower (250):
ACE2-DT, ACP3, ADGRF5P1, AGBL1, AGR2, ALOX15B, ANKRD66, AOC1, AP1B1P1, AP1M2, APOF, ARHGEF4-AS1, ATP2C2, ATP4A, AZGP1, AZGP1P1, BHLHA15, BICDL2, BNIP3P18, BNIPL, C22orf42, C9orf152, CAMP, CAPN13, CARTPT,
CASP14, CBLC, CEACAM20, CEACAM22P, CELA3A, CELA3B, CHP2, CHRM1, CLCA4, CLDN3, CLDN8, COL22A1, CPA1, CPB1, CPLX3, CPNE4, CPSF1P1, CST4, CTRB1, CTRB2, CWH43, CXCL17, CYP4F2, CYP4F22, CYP4F30P,
CYP4F8, DACH2, DEUP1, DNASE2B, DPP4-DT, DSCAM-AS1, EGF, EHF, ELAPOR1, ELF5, ENPP6, EPN3, F11-AS1, FGG, FGL1, FOLH1, FOLH1B, FOXA1, FXYD3, GABRB2, GABRG3, GAL, GAL3ST3, GAPLINC, GATA3-AS1,
GCG, GHRHR, GNMT, GP2, GRHL2, GSTA1, GSTA2, HOXB13, IHH, IL31RA, KCNC2, KCNH6, KCNS1, KCTD4, KDF1, KIAA1210, KIAA1671-AS1, KLHL1, KLK1, KLK15, KLK2, KLK3, KLK4, KLKP1, KRT15,
KRT19, KRT20, KRT23, KRT5, KRTAP13-2, LINC00160, LINC00161, LINC00543, LINC00668, LINC00939, LINC01291, LINC01697, LINC01714, LINC01954, LINC02171, LINC02560, LINC02701, LINC02894, LINC02915, LINC03041, LIPF, LMAN1L, LOC100128334, LOC100419851, LOC100420802,
LOC100421620, LOC101928401, LOC105372441, LOC105375431, LOC392196, LOC441179, LOC729654, LPAR3, LRRC26, MAFA-AS1, MAL2-AS1, MIR200CHG, MIR4500HG, MSMB, MT1G, MT1H, MTAPP2, MUC12, MUC17, MUC2, MUC3A, NAT8B, NOC2LP1, NPIPB15, NWD1,
NXPE1, NXPE4, OR2C3, OR2W5, OR7A5, OR7C1, ORM1, ORM2, PABPC1L2A, PABPC1L2B, PAFAH1B2P2, PATE4, PCAT4, PCOTH, PCP2, PDE11A-AS1, PGA3, PGC, PGLYRP2, PIP, PLA2G2F, PLA2G3, PLA2G4F, PNLIP, PNLIPRP1,
PPIAP84, PROK1, PRRT1B, PRSS1, PRSS2, PRSS8, PSCA, PSMC2P1, RBBP8NL, RBM46, REG1A, REG1B, REG4, RFPL1, RFPL2, RMST, RN7SKP127, RN7SL823P, RNASE3, RNF186, RNF225, RPL7AP37, SALL3, SCGB1D2, SCML2P1,
SEMG1, SEMG2, SERTM2, SIK1, SLC26A3, SLC30A10, SLC39A2, SLC44A4, SLC5A1, SLC5A4-AS1, SLC5A8, SLC6A19, SLC9A2, SLC9A3P3, SLITRK1, SLITRK3, SMIM31, SOWAHA, SP8, SPAG6, SPDEF, ST7-OT4, SULT1C3, SYT10, SYT13,
SYT6, SYT7, TBC1D3D, TECTB, TFCP2L1, TFF1, TGM4, TMEM125, TMPRSS2, TNS4, TP63, TP73, TPI1P2, TRPM8, TRPV5, TRPV6, TSPAN19, UBTFL9, UGT2B15, UNC5D, UPK3A, VN1R48P, ZFP57, ZG16, ZG16B

Gene list: GTEx Prostate 20-29 vs 70-79
